IL4R
Homo sapiens, Harmonizome dataset Pathway Commons Protein-Protein Interactions

interleukin 4 receptor. This gene encodes the alpha chain of the interleukin-4 receptor, a type I transmembrane protein that can bind interleukin 4 and interleukin 13 to regulate IgE production. The encoded protein also can bind interleukin 4 to promote differentiation of Th2 cells. A soluble form of the encoded protein can be produced by proteolysis of the membrane-bound protein, and this soluble form can inhibit IL4-mediated cell proliferation and IL5 upregulation by T-cells. Allelic variations in this gene have been associated with atopy, a condition that can manifest itself as allergic rhinitis, sinusitus, asthma, or eczema. Polymorphisms in this gene are also associated with resistance to human immunodeficiency virus type-1 infection. Alternate splicing results in multiple transcript variants. [provided by RefSeq, Apr 2012] (NCBI Entrez Gene Database, 3566)

Link: http://www.ncbi.nlm.nih.gov/gene/3566
Set type: interacting protein
Association: protein-protein associations from low-throughput or high-throughput protein-protein interaction data
Measurement: association by data aggregation

Genes (86):
- AMOTL2 (angiomotin like 2)
- ARIH2 (ariadne RBR E3 ubiquitin protein ligase 2)
- ARSB (arylsulfatase B)
- ASPM (assembly factor for spindle microtubules)
- ATAD3B (ATPase family AAA domain containing 3B)
- CAVIN1 (caveolae associated protein 1)
- CAVIN3 (caveolae associated protein 3)
- CBL (Cbl proto-oncogene)
- CD40 (CD40 molecule)
- CEP170 (centrosomal protein 170)
- CNMD (chondromodulin)
- CSPP1 (centrosome and spindle pole associated protein 1)
- DOCK7 (dedicator of cytokinesis 7)
- DOK2 (docking protein 2)
- ERBIN (erbb2 interacting protein)
- ETS1 (ETS proto-oncogene 1, transcription factor)
- ETS2 (ETS proto-oncogene 2, transcription factor)
- FES (FES proto-oncogene, tyrosine kinase)
- HGS (hepatocyte growth factor-regulated tyrosine kinase substrate)
- HSPA8 (heat shock protein family A (Hsp70) member 8)
- IK (IK cytokine)
- IKZF2 (IKAROS family zinc finger 2)
- IL13 (interleukin 13)
- IL13RA1 (interleukin 13 receptor subunit alpha 1)
- IL2RG (interleukin 2 receptor subunit gamma)
- IL4 (interleukin 4)
- INPP5D (inositol polyphosphate-5-phosphatase D)
- IQCE (IQ motif containing E)
- IRS1 (insulin receptor substrate 1)
- IRS2 (insulin receptor substrate 2)
- JAK1 (Janus kinase 1)
- JAK2 (Janus kinase 2)
- JAK3 (Janus kinase 3)
- KAT5 (lysine acetyltransferase 5)
- KIF25 (kinesin family member 25)
- KNDC1 (kinase non-catalytic C-lobe domain containing 1)
- LMNA (lamin A/C)
- LMO7 (LIM domain 7)
- LRPPRC (leucine rich pentatricopeptide repeat containing)
- MAPK14 (mitogen-activated protein kinase 14)
- MAX (MYC associated transcriptional regulator X)
- MFGE8 (milk fat globule EGF and factor V/VIII domain containing)
- MICALL2 (MICAL like 2)
- MIPEP (mitochondrial intermediate peptidase)
- MLH3 (mutL homolog 3)
- MYC (MYC proto-oncogene, bHLH transcription factor)
- NAV2 (neuron navigator 2)
- NCF1 (neutrophil cytosolic factor 1)
- NLRX1 (NLR family member X1)
- NRXN3 (neurexin 3)
- PABIR2 (PABIR family member 2)
- PDZD2 (PDZ domain containing 2)
- PIK3CA (phosphatidylinositol-4,5-bisphosphate 3-kinase catalytic subunit alpha)
- PIK3CB (phosphatidylinositol-4,5-bisphosphate 3-kinase catalytic subunit beta)
- PIK3R1 (phosphoinositide-3-kinase regulatory subunit 1)
- PRKCZ (protein kinase C zeta)
- PTPN11 (protein tyrosine phosphatase non-receptor type 11)
- PTPN14 (protein tyrosine phosphatase non-receptor type 14)
- PTPN6 (protein tyrosine phosphatase non-receptor type 6)
- RAB11FIP5 (RAB11 family interacting protein 5)
- RACK1 (receptor for activated C kinase 1)
- RCOR3 (REST corepressor 3)
- RIMS2 (regulating synaptic membrane exocytosis 2)
- RIN3 (Ras and Rab interactor 3)
- ROBO2 (roundabout guidance receptor 2)
- SCO2 (synthesis of cytochrome C oxidase 2)
- SDK1 (sidekick cell adhesion molecule 1)
- SEC31B (SEC31 homolog B, COPII component)
- SHC1 (SHC adaptor protein 1)
- SLA2 (Src like adaptor 2)
- SOCS1 (suppressor of cytokine signaling 1)
- SOCS5 (suppressor of cytokine signaling 5)
- SOS1 (SOS Ras/Rac guanine nucleotide exchange factor 1)
- SOS2 (SOS Ras/Rho guanine nucleotide exchange factor 2)
- SPATA31E1 (SPATA31 subfamily E member 1)
- SPEG (striated muscle enriched protein kinase)
- STAT5A (signal transducer and activator of transcription 5A)
- STAT5B (signal transducer and activator of transcription 5B)
- STAT6 (signal transducer and activator of transcription 6)
- TTN (titin)
- TUBA4A (tubulin alpha 4a)
- TUT4 (terminal uridylyl transferase 4)
- UBA52 (ubiquitin A-52 residue ribosomal protein fusion product 1)
- UBC (ubiquitin C)
- XDH (xanthine dehydrogenase)
- XYLT1 (xylosyltransferase 1)
